Gene set: DG(14:1n5/0:0/22:1n9)
Species: Homo sapiens
Database: Harmonizome dataset HMDB Metabolites of Enzymes
Link: http://www.hmdb.ca/metabolites/HMDB56140
Set type: metabolite
Association: protein-metabolite associations by manual literature curation
Measurement: association by literature curation

Genes (108):
- AGK (acylglycerol kinase)
- AKAP13 (A-kinase anchoring protein 13)
- ARAF (A-Raf proto-oncogene, serine/threonine kinase)
- ARHGAP29 (Rho GTPase activating protein 29)
- ARHGAP45 (Rho GTPase activating protein 45)
- ARHGEF2 (Rho/Rac guanine nucleotide exchange factor 2)
- ARHGEF28 (Rho guanine nucleotide exchange factor 28)
- AWAT1 (acyl-CoA wax alcohol acyltransferase 1)
- AWAT2 (acyl-CoA wax alcohol acyltransferase 2)
- BRAF (B-Raf proto-oncogene, serine/threonine kinase)
- CDC42BPA (CDC42 binding protein kinase alpha)
- CDC42BPB (CDC42 binding protein kinase beta)
- CDC42BPG (CDC42 binding protein kinase gamma)
- CDIPT (CDP-diacylglycerol--inositol 3-phosphatidyltransferase)
- CDS1 (CDP-diacylglycerol synthase 1)
- CDS2 (CDP-diacylglycerol synthase 2)
- CEL (carboxyl ester lipase)
- CHPT1 (choline phosphotransferase 1)
- CIT (citron rho-interacting serine/threonine kinase)
- DAGLA (diacylglycerol lipase alpha)
- DAGLB (diacylglycerol lipase beta)
- DEF8 (differentially expressed in FDCP 8 homolog)
- DGAT1 (diacylglycerol O-acyltransferase 1)
- DGAT2 (diacylglycerol O-acyltransferase 2)
- DGAT2L6 (diacylglycerol O-acyltransferase 2 like 6)
- DGKA (diacylglycerol kinase alpha)
- DGKB (diacylglycerol kinase beta)
- DGKD (diacylglycerol kinase delta)
- DGKE (diacylglycerol kinase epsilon)
- DGKG (diacylglycerol kinase gamma)
- DGKH (diacylglycerol kinase eta)
- DGKI (diacylglycerol kinase iota)
- DGKK (diacylglycerol kinase kappa)
- DGKQ (diacylglycerol kinase theta)
- GAL3ST1 (galactose-3-O-sulfotransferase 1)
- GMIP (GEM interacting protein)
- KSR1 (kinase suppressor of ras 1)
- KSR2 (kinase suppressor of ras 2)
- LIPC (lipase C, hepatic type)
- LIPE (lipase E, hormone sensitive type)
- LIPF (lipase F, gastric type)
- LIPG (lipase G, endothelial type)
- LPL (lipoprotein lipase)
- MOGAT1 (monoacylglycerol O-acyltransferase 1)
- MOGAT2 (monoacylglycerol O-acyltransferase 2)
- MOGAT3 (monoacylglycerol O-acyltransferase 3)
- MYO9B (myosin IXB)
- PCYT1A (phosphate cytidylyltransferase 1A, choline)
- PGS1 (phosphatidylglycerophosphate synthase 1)
- PITPNM1 (phosphatidylinositol transfer protein membrane associated 1)
- PLCB1 (phospholipase C beta 1)
- PLCB2 (phospholipase C beta 2)
- PLCB3 (phospholipase C beta 3)
- PLCB4 (phospholipase C beta 4)
- PLCD1 (phospholipase C delta 1)
- PLCD3 (phospholipase C delta 3)
- PLCD4 (phospholipase C delta 4)
- PLCE1 (phospholipase C epsilon 1)
- PLCG1 (phospholipase C gamma 1)
- PLCG2 (phospholipase C gamma 2)
- PLCH1 (phospholipase C eta 1)
- PLCH2 (phospholipase C eta 2)
- PLCZ1 (phospholipase C zeta 1)
- PLEKHM1 (pleckstrin homology and RUN domain containing M1)
- PLEKHM3 (pleckstrin homology domain containing M3)
- PLPP1 (phospholipid phosphatase 1)
- PLPP2 (phospholipid phosphatase 2)
- PLPP3 (phospholipid phosphatase 3)
- PNLIP (pancreatic lipase)
- PNLIPRP1 (pancreatic lipase related protein 1)
- PNLIPRP2 (pancreatic lipase related protein 2 (gene/pseudogene))
- PNLIPRP3 (pancreatic lipase related protein 3)
- PNPLA2 (patatin like domain 2, triacylglycerol lipase)
- PNPLA3 (patatin like domain 3, 1-acylglycerol-3-phosphate O-acyltransferase)
- PNPLA4 (patatin like domain 4, phospholipase and triacylglycerol lipase)
- PRKCA (protein kinase C alpha)
- PRKCB (protein kinase C beta)
- PRKCD (protein kinase C delta)
- PRKCE (protein kinase C epsilon)
- PRKCG (protein kinase C gamma)
- PRKCH (protein kinase C eta)
- PRKCI (protein kinase C iota)
- PRKCQ (protein kinase C theta)
- PRKCZ (protein kinase C zeta)
- PRKD1 (protein kinase D1)
- PRKD2 (protein kinase D2)
- PRKD3 (protein kinase D3)
- RAF1 (Raf-1 proto-oncogene, serine/threonine kinase)
- RAPGEF2 (Rap guanine nucleotide exchange factor 2)
- RASGRP1 (RAS guanyl releasing protein 1)
- RASGRP2 (RAS guanyl releasing protein 2)
- RASGRP4 (RAS guanyl releasing protein 4)
- RASSF1 (Ras association domain family member 1)
- ROCK1 (Rho associated coiled-coil containing protein kinase 1)
- ROCK2 (Rho associated coiled-coil containing protein kinase 2)
- SGMS1 (sphingomyelin synthase 1)
- SGMS2 (sphingomyelin synthase 2)
- SLC27A1 (solute carrier family 27 member 1)
- STAC3 (SH3 and cysteine rich domain 3)
- TNS2 (tensin 2)
- TRPC3 (transient receptor potential cation channel subfamily C member 3)
- TRPC6 (transient receptor potential cation channel subfamily C member 6)
- TRPC7 (transient receptor potential cation channel subfamily C member 7)
- UNC13A (unc-13 homolog A)
- UNC13B (unc-13 homolog B)
- UNC13C (unc-13 homolog C)
- VAV2 (vav guanine nucleotide exchange factor 2)
- VAV3 (vav guanine nucleotide exchange factor 3)
